Disease: COPD exacerbation
Species: Homo sapiens
Database: DisGeNET, all sources
UMLS: C0740304
Class: Disease or Syndrome

Score 0.1 to 0.3 (1):
COPD

Score below 0.1, mostly text-mined (32):
CRP SIGLEC14 ADRB2 CALCA CDKN1B IL10 IL17A IRF3 MMP9 MUC1 NFE2L2 SERPINA1 PPARG SDC1 TAC1 TLR3 TNF UROD AIM2 POSTN WDHD1 KLRK1 BACE1 SIGLEC9 IL22
IL17D CPAP MYDGF NLRP3 IL27 LAMA1 KLRC4-KLRK1
